Organism: Schizosaccharomyces pombe
Source: Gene Ontology annotations
Aspect: biological process
Evidence codes: IBA biological aspect of ancestor; IEA electronic annotation; ISO sequence orthology

Genes annotated directly (2):
- new4 (protein new4): involved in, IEA; IBA
- rsa1: involved in, ISO

Genes annotated directly: involved in, IBA (4):
- bcd1 (snoRNA biogenesis protein)
- hit1 (HIT zinc finger domain-containing protein)
- rvb1 (chaperone, AAA family ATPase Rvb1)
- rvb2 (chaperone, AAA family ATPase Rvb2)

GO term: box C/D snoRNP assembly
The aggregation, arrangement and bonding together of proteins and a box C/D snoRNA to form a box C/D small nucleolar ribonucleoprotein (snoRNP) complex.
Identifier: GO:0000492
Synonyms: box C/D small nucleolar ribonucleoprotein complex assembly
Parent terms: is a small nucleolar ribonucleoprotein complex assembly
